transsulfuration
Nakaseomyces glabratus CBS 138, Gene Ontology annotations

The interconversion of homocysteine and cysteine via cystathionine. In contrast with enteric bacteria and mammals, Saccharomyces cerevisiae has two transsulfuration pathways employing two separate sets of enzymes.

Identifier: GO:0019346
Synonyms: transsulphuration
Parent terms: is a homocysteine metabolic process; is a proteinogenic amino acid metabolic process
Aspect: biological process
Evidence codes: IEA electronic annotation

Genes annotated directly (3):
- CAGL0K05665g: acts upstream of or within, IEA
- CAGL0I01276g: acts upstream of or within, IEA
- MET15: acts upstream of or within, IEA
